GO term: IgE receptor activity
Species: Homo sapiens
Database: Gene Ontology annotations
Description: Combining with an immunoglobulin of the IgE isotype via the Fc region, and transmitting the signal from one side of the membrane to the other to initiate a change in cell activity.
Identifier: GO:0019767
Parent terms: is a immunoglobulin receptor activity
Child terms with annotated genes: high-affinity IgE receptor activity (1); low-affinity IgE receptor activity (1)
Aspect: molecular function
Evidence codes: IBA biological aspect of ancestor; IEA electronic annotation

Genes annotated directly (1):
- FCER1G (Fc epsilon receptor Ig): enables, IEA; IBA

Further genes annotated to more specific terms (2):
FCER2, FCER1A
